circulatory system development
Homo sapiens, Harmonizome dataset GO Biological Process Annotations 2025

Link: http://amigo.geneontology.org/amigo/term/GO:0072359
Set type: biological process
Association: gene-biological process associations from curated gene annotations
Measurement: association by literature curation

Genes (133):
SRF, ISL1, TGFBR2, OSR1, PKD1, NOTCH4, TNNI3, SOX18, HSPG2, CCM2, EEF1AKMT4-ECE2, FLT4, PDLIM5, NKX2-5, CDKN1B, PTPN11, CACYBP, ZFPM2, HAND2, ERBB4, CRIPTO3, SMYD4, POU6F1, SMG9, TAB2,
NCOA6, PTEN, HAND1, TCF21, LDB3, NOTCH1, PDLIM2, PDLIM7, MYL2, WDR11, KDM6B, SOX9, PDLIM1, PDLIM4, STK11, NTRK3, PKP2, KAT2A, AKAP13, ACVRL1, ID2, CRB2, TEK, CASP8, SLC2A10,
MICAL2, MEF2B, MEF2C, APELA, PIK3CA, BMP2, MKKS, WT1, FN1, PCSK5, FBN1, RAMP2, NXN, CFC1, TGFBR1, PRICKLE4, FGF12, FBXW7, FOXF1, ZDHHC16, GLI2, KDM6A, ADAP2, ALPK3, POPDC2,
MIXL1, SOX17, ERBB3, CFC1B, POPDC3, TSC2, SHH, TBX1, DVL1, TH, APLNR, PDLIM3, HEY1, FLRT3, HDAC9, HEY2, SH3PXD2B, BORCS8, RBPJ, MTHFD1, RBP4, SALL1, BCOR, POU4F2, CALCA,
COL3A1, CXADR, FOXL1, CITED2, UTY, POPDC1, ACVR1, STRA6, HEG1, DVL2, DNAAF4, TGFB1, CACNA1C, PDGFB, TGFB2, MEF2A, CDPF1, ECE1, KAT2B, SOX4, FOXC2, TBX5, PRKD2, WNT3A, GJA1,
GJA5, CNRIP1, POU4F1, NF1, DZIP1, SLC2A12, ZFPM1, FOXC1
